Reaction Time
Homo sapiens, Harmonizome dataset HuGE Navigator Gene-Phenotype Associations

Set type: phenotype
Association: gene-phenotype associations by automated GWAS curation
Measurement: genetic association by text-mining

Genes (76):
- GSTM1 (glutathione S-transferase mu 1)
- SNAP25 (synaptosome associated protein 25)
- MAOA (monoamine oxidase A)
- HTR3A (5-hydroxytryptamine receptor 3A)
- KIAA0319 (KIAA0319)
- DRD1 (dopamine receptor D1)
- ADRA1B (adrenoceptor alpha 1B)
- TH (tyrosine hydroxylase)
- ADRA1D (adrenoceptor alpha 1D)
- ADORA2A (adenosine A2a receptor)
- HTT (huntingtin)
- NET1 (neuroepithelial cell transforming 1)
- BRCA2 (BRCA2 DNA repair associated)
- S100B (S100 calcium binding protein B)
- MIR137HG (MIR137 host gene)
- EGF (epidermal growth factor)
- ANKK1 (ankyrin repeat and kinase domain containing 1)
- SOD1 (superoxide dismutase 1)
- NR4A2 (nuclear receptor subfamily 4 group A member 2)
- ADRA2B (adrenoceptor alpha 2B)
- COMT (catechol-O-methyltransferase)
- TPH2 (tryptophan hydroxylase 2)
- HTR2C (5-hydroxytryptamine receptor 2C)
- TOR1A (torsin family 1 member A)
- ADRA2C (adrenoceptor alpha 2C)
- TCF7L2 (transcription factor 7 like 2)
- ACE (angiotensin I converting enzyme)
- TPMT (thiopurine S-methyltransferase)
- HTR1B (5-hydroxytryptamine receptor 1B)
- GSTT1 (glutathione S-transferase theta 1)
- ADA (adenosine deaminase)
- BDNF (brain derived neurotrophic factor)
- HTR1A (5-hydroxytryptamine receptor 1A)
- NOS1 (nitric oxide synthase 1)
- OPRM1 (opioid receptor mu 1)
- DDC (dopa decarboxylase)
- DRD4 (dopamine receptor D4)
- MIR30E (microRNA 30e)
- ALDH2 (aldehyde dehydrogenase 2 family member)
- APOE (apolipoprotein E)
- SLC6A2 (solute carrier family 6 member 2)
- GSTP1 (glutathione S-transferase pi 1)
- MAOB (monoamine oxidase B)
- ADRA2A (adrenoceptor alpha 2A)
- NRG1 (neuregulin 1)
- LMX1A (LIM homeobox transcription factor 1 alpha)
- PINK1 (PTEN induced kinase 1)
- ADRA1A (adrenoceptor alpha 1A)
- FMR1 (fragile X messenger ribonucleoprotein 1)
- SLC6A3 (solute carrier family 6 member 3)
- NR3C1 (nuclear receptor subfamily 3 group C member 1)
- LRRK2 (leucine rich repeat kinase 2)
- DCDC2 (doublecortin domain containing 2)
- ADRB2 (adrenoceptor beta 2)
- ADRB3 (adrenoceptor beta 3)
- ADRB1 (adrenoceptor beta 1)
- ZNF804A (zinc finger protein 804A)
- DAOA (D-amino acid oxidase activator)
- DBH (dopamine beta-hydroxylase)
- CHRNA4 (cholinergic receptor nicotinic alpha 4 subunit)
- DRD5 (dopamine receptor D5)
- DNAAF4 (dynein axonemal assembly factor 4)
- AKT1 (AKT serine/threonine kinase 1)
- PRKN (parkin RBR E3 ubiquitin protein ligase)
- DRD3 (dopamine receptor D3)
- DRD2 (dopamine receptor D2)
- TNF (tumor necrosis factor)
- SLC6A4 (solute carrier family 6 member 4)
- BRCA1 (BRCA1 DNA repair associated)
- ERBB4 (erb-b2 receptor tyrosine kinase 4)
- PPP1R1B (protein phosphatase 1 regulatory inhibitor subunit 1B)
- GRIN2B (glutamate ionotropic receptor NMDA type subunit 2B)
- CNR1 (cannabinoid receptor 1)
- CD38 (CD38 molecule)
- CACNA1C (calcium voltage-gated channel subunit alpha1 C)
- DTNBP1 (dystrobrevin binding protein 1)
